muscle organ morphogenesis (GO:0048644)
Drosophila melanogaster, FlyEnrichr library GO Biological Process GeneRIF Predicted zscore

Set type: genes predicted for the term from their co-expression with genes already linked to it

Genes (100):
- trn (tartan)
- Rhau (RHAU helicase)
- grh (grainy head)
- tkv (thickveins)
- Gli (Gliotactin)
- tara (taranis)
- noc (no ocelli)
- robo2 (roundabout 2)
- gukh (GUK-holder)
- jar (jaguar)
- chb (chromosome bows)
- Dlish (Dachs ligand with SH3s)
- ec (echinus)
- fng (fringe)
- elB (elbow B)
- salm (spalt major)
- sick (sickie)
- ds (dachsous)
- 18w (18 wheeler)
- Inx2 (Innexin 2)
- ab (abrupt)
- Tollo (tollo)
- Cirl (Calcium-independent receptor for alpha-latrotoxin)
- ara (araucan)
- Nrx-IV (Neurexin IV)
- sd (scalloped)
- ttk (tramtrack)
- en (engrailed)
- hbs (hibris)
- knk (knickkopf)
- hid (head involution defective)
- sas (stranded at second)
- vvl (ventral veins lacking)
- bowl (brother of odd with entrails limited)
- hh (hedgehog)
- dally (division abnormally delayed)
- drl (derailed)
- br (broad)
- Nrg (Neuroglian)
- shg (shotgun)
- Dad (Daughters against dpp)
- fab1 (fab1 kinase)
- Dll (Distal-less)
- grn (grain)
- Pkd2 (Polycystic kidney disease 2)
- salr (spalt-related)
- kat-60L1 (katanin p60-like 1)
- Ser (Serrate)
- capu (cappuccino)
- N (Notch)
- hmw (hemingway)
- rn (rotund)
- Kank (kank)
- fj (four-jointed)
- pyd (polychaetoid)
- bab2 (bric a brac 2)
- Cad96Ca (Cadherin 96Ca)
- ft (fat)
- zip (zipper)
- sano (serrano)
- kkv (krotzkopf verkehrt)
- B-H1 (BarH1)
- sinu (sinuous)
- ed (echinoid)
- Cul3 (Cullin 3)
- heph (hephaestus)
- tio (tiptop)
- ihog (interference hedgehog)
- Erk7 (Extracellularly regulated kinase 7)
- esn (espinas)
- Srpk79D (Serine-arginine protein kinase at 79D)
- Toll-7 (Toll-7)
- PKD (Protein Kinase D)
- vari (varicose)
- crb (crumbs)
- ci (cubitus interruptus)
- Ptp10D (Protein tyrosine phosphatase 10D)
- tnc (tenectin)
- Egfr (Epidermal growth factor receptor)
- orb2 (orb2)
- fz2 (frizzled 2)
- CG33791 (uncharacterized protein)
- rols (rolling pebbles)
- mirr (mirror)
- Klp59D (Kinesin-like protein at 59D)
- ogre (optic ganglion reduced)
- nkd (naked cuticle)
- Sema2b (Semaphorin 2b)
- pk (prickle)
- eyg (eyegone)
- so (sine oculis)
- hth (homothorax)
- Fas3 (Fasciclin 3)
- PDZ-GEF (PDZ domain-containing guanine nucleotide exchange factor)
- cmb (combover)
- shf (shifted)
- Cad99C (Cadherin 99C)
- dpp (decapentaplegic)
- RhoGEF3 (Rho guanine nucleotide exchange factor 3)
- uif (uninflatable)
